Disease: MACULAR DEGENERATION, EARLY-ONSET
Species: Homo sapiens
Database: DisGeNET, all sources
UMLS: C4015286
Class: Disease or Syndrome

Score 0.3 or more (1):
- FBN2 (fibrillin 2)

Score below 0.1, mostly text-mined (5):
ABCA4, C3, CLN3, EFEMP1, ABCG2
